# xenobiotic transport across blood-nerve barrier (GO:0061772)

Organism: Mus musculus
Source: miEAA, GO Annotations indirect mature

microRNAs (3):
mmu-miR-155-5p mmu-miR-5101 mmu-miR-694
